Set: TG(18:3(6Z,9Z,12Z)/18:3(9Z,12Z,15Z)/22:5(7Z,10Z,13Z,16Z,19Z))
Species: Homo sapiens
Database: Harmonizome dataset HMDB Metabolites of Enzymes
Link: http://www.hmdb.ca/metabolites/HMDB53178
Set type: metabolite
Association: protein-metabolite associations by manual literature curation
Measurement: association by literature curation

Genes (34):
- MGLL (monoglyceride lipase)
- APOA1 (apolipoprotein A1)
- APOE (apolipoprotein E)
- DGAT1 (diacylglycerol O-acyltransferase 1)
- CETP (cholesteryl ester transfer protein)
- LIPF (lipase F, gastric type)
- CPT1A (carnitine palmitoyltransferase 1A)
- LIPG (lipase G, endothelial type)
- MTTP (microsomal triglyceride transfer protein)
- MOGAT2 (monoacylglycerol O-acyltransferase 2)
- PNPLA4 (patatin like domain 4, phospholipase and triacylglycerol lipase)
- P4HB (prolyl 4-hydroxylase subunit beta)
- APOA5 (apolipoprotein A5)
- APOC3 (apolipoprotein C3)
- LIPE (lipase E, hormone sensitive type)
- PNLIPRP2 (pancreatic lipase related protein 2 (gene/pseudogene))
- PLB1 (phospholipase B1)
- APOA4 (apolipoprotein A4)
- CD36 (CD36 molecule (CD36 blood group))
- CEL (carboxyl ester lipase)
- PNPLA3 (patatin like domain 3, 1-acylglycerol-3-phosphate O-acyltransferase)
- PNLIP (pancreatic lipase)
- LIPC (lipase C, hepatic type)
- CES1 (carboxylesterase 1)
- LPL (lipoprotein lipase)
- DGAT2 (diacylglycerol O-acyltransferase 2)
- MOGAT3 (monoacylglycerol O-acyltransferase 3)
- LIPA (lipase A, lysosomal acid type)
- CPT2 (carnitine palmitoyltransferase 2)
- MOGAT1 (monoacylglycerol O-acyltransferase 1)
- SLC27A1 (solute carrier family 27 member 1)
- APOB (apolipoprotein B)
- CPT1B (carnitine palmitoyltransferase 1B)
- PNLIPRP1 (pancreatic lipase related protein 1)
